Organism: Homo sapiens
Source: miEAA, NPInter precursor

microRNAs (2):
- hsa-mir-150
- hsa-mir-421

microRNA set: TM2D3
